# positive regulation of acute inflammatory response to antigenic stimulus

Organism: Gallus gallus
Source: Gene Ontology annotations
Aspect: biological process
Evidence codes: IEA electronic annotation; ISS sequence or structural similarity

Any process that activates or increases the frequency, rate, or extent of an acute inflammatory response to an antigenic stimulus.

Genes annotated directly (1):
- PARK7 (Parkinsonism associated deglycase): involved in, IEA; ISS

Identifier: GO:0002866
Synonyms: up regulation of acute inflammatory response to antigenic stimulus; up-regulation of acute inflammatory response to antigenic stimulus; upregulation of acute inflammatory response to antigenic stimulus
Parent terms: is a positive regulation of acute inflammatory response; is a positive regulation of inflammatory response to antigenic stimulus; is a regulation of acute inflammatory response to antigenic stimulus
Regulates: positively regulates acute inflammatory response to antigenic stimulus
